# PMC3636213-pgen.1003459.s012.xlsx-Sheet1-KD 1 AR

Organism: Homo sapiens
Source: Enrichr library Rummagene transcription factors
Set type: gene sets mined from supplementary tables of open-access papers
Resource: https://rummagene.com/

Genes (341):
AIF1L, VCL, ZIC3, KMT2A, RNF41, KIF3C, SUSD2, SFXN2, RPL28, RGS2, SLTM, JAG1, TBCD, MMD, SOBP, RTTN, SLC25A29, SLC37A4, MRPL23, PRODH, MTHFD1L, PAQR4, SRSF7, LIN28A, SOX21,
GINS4, H4C8, RANBP10, VASH2, IPO9, RHD, H1-4, LPCAT1, AKR1B1, PC, TSPAN18, NNAT, SGTA, E2F2, MECR, MSI1, CCDC18, PGA3, H4C2, SRGAP2, ASH2L, EFNB1, VPS37B, TMEM44, UNC119B,
PELI2, OLIG3, SCLY, ILF3, TRIM24, AP1S2, GAMT, CACNA2D2, CENPV, MFN2, OGDH, ZNF775, SCARB1, ETFB, TIAM1, LMNB1, CHMP1A, PRAG1, PCDH18, PREX1, AMOT, PLP1, ASCL1, ETNK2, TMSB15A,
PIK3C2B, FBLN1, CELSR2, TOX3, TP53BP1, ITPR3, MARCKSL1, PGA4, USP13, KIF5C, REEP5, GPM6B, REEP6, DENND4B, UBA1, DBNDD1, PJA1, SREBF1, TROAP, CTSC, EIF4EBP2, PGA5, SMC1A, KIAA0513, IER5,
THOP1, H4C13, LRRC8A, SPTLC2, ASS1, ADA, NOTCH3, RADIL, DCXR, EIF4H, PDPN, SH3PXD2B, H4C12, TMEM131L, SMS, PTMS, LIMA1, KYAT1, IMPA2, TUBB6, YAF2, NME4, ZNF696, RCOR2, YEATS2,
PDE9A, UCP2, HACD2, H4C16, GUCA1A, RET, FST, ATIC, SAP30BP, TRNP1, DDIT4L, TYRO3, FNDC4, SLC66A3, HNRNPA0, RAB3B, LFNG, TACC2, AGRN, FAM234A, CPXM2, CDCA5, ANAPC1, BSG, TOPBP1,
MEGF10, CRMP1, HS3ST3A1, SPRED2, TOE1, CHTF18, PYCR2, VAT1L, ENC1, PPM1H, ENSA, DUSP16, PCGF2, FZD8, CMTM7, UBE3B, NCAPG, BARD1, BTK, GPR19, NTN3, TRMT5, MAPK4, ADAMTS9, TNMD,
SPOCK1, ACBD7, CCNB1IP1, SCAF4, SNRPA, LIG1, TPM2, H4C15, ENO2, PHF20, RMND1, ERBB2, SEMA4D, NAXD, CENPT, BRD3, PLS3, KLF15, ROR1, CTNNAL1, LITAF, IRX2, ZIC2, RGMA, NOL9,
PABPN1, TUBB3, CDC25B, PPP1R16B, ZNF462, DAGLB, CENPA, OTX2, TNPO3, STMN2, TAGLN3, H4C14, H4C5, FGFR3, NXN, KIF26A, TBC1D14, DAPK1, LRIG1, MTA1, GPC4, HNRNPA3, H4C1, PCLAF, FOLR1,
SOX8, LSM4, DGCR2, H4C4, PRR3, FEZ1, CKB, PROM1, EPB41L5, BASP1, LINGO1, TENT5B, RHCE, GUCA1ANB-GUCA1A, DHTKD1, PNMA2, ASIC2, CHST7, SLC35A4, CHN1, KLHL18, RNPS1, H4C11, ATXN7L3, TAC3,
LAMC3, DEAF1, TIMELESS, MEX3D, PPP2R2B, NRIP3, PODXL2, H4C3, SOX13, FAT1, WASF2, CPS1, TFAP2A, CBX2, ACACA, RPRML, COL9A1, CAD, COQ2, SNRK, PPP1R10, NELL2, GNG4, AEN, BEND3,
FLOT2, CTNNBIP1, PRICKLE1, NCAPG2, MAPK10, DSN1, DPYSL3, ROGDI, RHPN2, H4C9, ARL6IP6, CNTRL, NUP43, PMVK, SHPK, PCCA, H4C6, NT5DC2, IMMT, ALDH7A1, MTUS1, RHPN2P1, CNTNAP1, FABP6, SH3PXD2A,
MPRIP, SRC, FGFR1, NPLOC4, CDCA4, NCAPD2, TBCB, H1-10, SLC1A3, TRIM26, ACADS, TNFRSF21, EPHA4, MICAL1, GTF2H4, ABCC1, NSMF, TLK2, UNC5A, ALPL, ATG10, PLPP7, TEAD2, PSPH, RAD9A,
ZMYND8, SRSF10, HMBS, GLOD4, SDHC, NAV1, SOX2, TYMS, SLC16A9, GFPT2, RHOT2, CTSK, ANKDD1A, KNTC1, BST2, FANCI

Study: PMC3636213
